microRNA set: MRPL46
Species: Homo sapiens
Database: miEAA, NPInter mature

microRNAs (22):
- hsa-miR-520b-3p
- hsa-miR-1914-3p
- hsa-miR-155-3p
- hsa-miR-302c-3p
- hsa-miR-520c-3p
- hsa-miR-4262
- hsa-miR-520a-3p
- hsa-miR-373-3p
- hsa-miR-181b-3p
- hsa-miR-151a-3p
- hsa-miR-384
- hsa-miR-629-3p
- hsa-miR-31-3p
- hsa-miR-486-3p
- hsa-miR-520e-3p
- hsa-miR-520d-3p
- hsa-miR-302a-3p
- hsa-miR-372-3p
- hsa-miR-302b-3p
- hsa-miR-302d-3p
- hsa-miR-302e
- hsa-miR-377-3p
